Gene set: Rho GTP exchange factor
Species: Homo sapiens
Database: Harmonizome dataset InterPro Predicted Protein Domain Annotations
Link: https://www.ebi.ac.uk/interpro/entry/IPR015721
Set type: protein domain
Association: protein-protein domain associations by sequence similarity to domain signatures
Measurement: association by computational motif search

Genes (9):
- ARHGEF1 (Rho guanine nucleotide exchange factor 1)
- ARHGEF11 (Rho guanine nucleotide exchange factor 11)
- ARHGEF12 (Rho guanine nucleotide exchange factor 12)
- ARHGEF18 (Rho/Rac guanine nucleotide exchange factor 18)
- ARHGEF2 (Rho/Rac guanine nucleotide exchange factor 2)
- ARHGEF28 (Rho guanine nucleotide exchange factor 28)
- ARHGEF3 (Rho guanine nucleotide exchange factor 3)
- NET1 (neuroepithelial cell transforming 1)
- PLEKHG6 (pleckstrin homology and RhoGEF domain containing G6)
